GOBP_PROTEIN_HISTIDYL_MODIFICATION_TO_DIPHTHAMIDE
Mus musculus, MSigDB 2026.2.Mm, GO biological process

protein histidyl modification to diphthamide

Exact source: GO:0017183

Members (7):
- Dph6 (diphthamine biosynthesis 6)
- Dnajc24 (DnaJ heat shock protein family (Hsp40) member C24)
- Dph2 (DPH2 homolog)
- Dph7 (diphthamine biosynethesis 7)
- Dph3 (diphthamine biosynthesis 3)
- Dph5 (diphthamide biosynthesis 5)
- Dph1 (diphthamide biosynthesis 1)
